Organism: Homo sapiens
Source: miEAA, NPInter mature

microRNAs (1):
- hsa-miR-375-3p

microRNA set: hsa circ 0000792
